response to ATP
Gallus gallus, Gene Ontology annotations

Any process that results in a change in state or activity of a cell or an organism (in terms of movement, secretion, enzyme production, gene expression, etc.) as a result of an ATP (adenosine 5'-triphosphate) stimulus.

Identifier: GO:0033198
Synonyms: response to adenosine 5'-triphosphate; response to adenosine triphosphate
Parent terms: is a response to purine-containing compound; is a response to organophosphorus; is a response to oxygen-containing compound
Child terms with annotated genes: cellular response to ATP (2)
Aspect: biological process
Evidence codes: IEA electronic annotation

Genes annotated directly: involved in, IEA (14):
- ABCC8 (ATP binding cassette subfamily C member 8)
- ABCC9 (ATP binding cassette subfamily C member 9)
- ENPP1 (ectonucleotide pyrophosphatase/phosphodiesterase 1)
- FBN1 (fibrillin 1)
- KCNJ11 (potassium inwardly rectifying channel subfamily J member 11)
- NT5E (5'-nucleotidase ecto)
- P2RX1 (purinergic receptor P2X 1)
- P2RX2 (purinergic receptor P2X 2)
- P2RX3 (purinergic receptor P2X 3)
- P2RX4 (purinergic receptor P2X 4)
- P2RX5 (purinergic receptor P2X 5)
- P2RX6 (purinergic receptor P2X 6)
- P2RX7 (purinergic receptor P2X 7)
- TRPC3 (transient receptor potential cation channel subfamily C member 3)

Further genes annotated to more specific terms (1):
- P2RY12 (purinergic receptor P2Y12)
